Disease: Lathosterolosis
Species: Rattus norvegicus
Database: Rat Genome Database disease ontology annotations
Identifier: DOID:9001858
Synonyms: 3-beta-hydroxysteroid-delta(5)-desaturase deficiency; Deficiency of 3-beta-hydroxysteroid-delta(5)-desaturase; SC5D deficiency; SC5D-RELATED CONDITION; Sterol C5-Desaturase Deficiency
Parent terms: is a steroid inherited metabolic disorder
Evidence codes: ISO sequence orthology

Genes annotated directly (2):
- C5 (complement C5): ISO from ClinVar PMID:19414197
- Sc5d (sterol-C5-desaturase): ISO from OMIM; ISO from CTD PMID:12189593; ISO from ClinVar PMID:24142275
